# Glycochenodeoxycholate-3-sulfate

Organism: Homo sapiens
Source: Harmonizome dataset HMDB Metabolites of Enzymes
Set type: metabolite
Association: protein-metabolite associations by manual literature curation
Measurement: association by literature curation

Genes (9):
FABP6 ABCC3 SLC10A1 SLCO1A2 ABCB11 SLC10A2 SLCO4A1 SLCO1B1 SLCO1B3

Link: http://www.hmdb.ca/metabolites/HMDB02497
